# Tangier disease

Organism: Homo sapiens
Source: Enrichr library Rare Diseases AutoRIF Gene Lists
Set type: genes associated with a disease
Resource: https://amp.pharm.mssm.edu/geneshot/

Genes (162):
CCR5, UBC, CD55, ENSA, FAP, CYP27A1, LAT, CD14, SCD, CDC42, HP, POMC, RHOG, GPT, SRC, CA2, ABCA12, BRCA2, CARD9, BRCA1, CAD, SP1, CAST, MIP, PPARA,
DTNB, PIK3R5, ABCD1, ABCA4, ARC, PLA2G1B, ABCG1, ART1, RHOA, LUM, NIPSNAP1, SP3, APP, SST, ICAM1, PCSK9, ACR, HLCS, NPC2, GAL, CD81, APOC3, APOA2, RHO, HMGCR,
APOD, ABCG4, ADORA1, GPI, GAN, SAR1B, IDE, NR2F1, LDLRAP1, ABCA2, SCARB1, STOM, PON1, CFTR, FOXA2, TRPM2, DR1, TAP1, C3, MAF, CLU, APOB, ABCA1, ATF6, MAL,
REN, ABCB4, NIPSNAP3A, GPIHBP1, FES, RALGDS, ERG, HBA1, C2, C6, CD63, IER3, CD4, CETP, RHOB, NOS3, ALOX15, ABCG8, LMF1, RAC1, APOA5, ABCC1, POLE, NODAL, ABCC9,
ABCG2, ACE, TNF, CD163, NLRP3, NR1H3, ABCA13, ARAF, CASP1, ANGPTL4, LPA, SMPD1, APOA1, CNP, CTNS, APOE, AGA, UBIAD1, TFPI, SREBF1, APOL1, AKT3, APOC2, ABCB1, MAPK1,
PTPN12, CD68, CRP, CD36, SREBF2, PMP22, FH, ABCC8, ABCG5, ANGPTL3, ITGAM, LPL, POLL, SCAP, ABCC2, ABCA7, ZNF219, CD47, TTPA, INS, NPC1, TCF4, ZNF202, WASL, PI3,
PLTP, ABCB6, ABCA3, LCAT, ABCC6, FOS, TG, LDLR, POLI, NCOA1, KRAS, SSB
